intracellular mRNA localization
Danio rerio, ZFIN single-gene phenotypes, by affected structure or process

Any process in which mRNA is transported to, or maintained in, a specific location within the cell.

Identifier: GO:0008298
Synonyms: establishment and maintenance of intracellular RNA localization; intracellular mRNA localisation; mRNA localization, intracellular
Parent terms: is a RNA localization
Child terms with annotated genes: intracellular mRNA localization involved in pattern specification process (1)
Aspect: biological process

Genes whose perturbation gives this phenotype (2):
- buc (bucky ball): (disrupted) buc<p106re/p106re> ZDB-PUB-080630-14
- tuba8l3 (tubulin, alpha 8 like 3): (process quality) tuba8l3<j115e1/j115e1> ZDB-PUB-100811-9
